Organism: Mus musculus
Source: Enrichr library KOMP2 Mouse Phenotypes 2022
Set type: genes associated with a phenotype
Resource: https://www.mousephenotype.org/

Genes (18):
Lrrk1 Pebp1 Gnao1 Wac Dnal1 Lratd2 Cib1 C1ql3 Csf3 Cd300a Abcc5 Gigyf2 Has1 Wfdc2 Tmem150b C5ar2 Marchf8 Acvr2a

Set: Decreased Eosinophil Cell Number (MP:0005012)
